# CoA-ligase activity (GO:0016405)

Organism: Homo sapiens
Source: miEAA, GO Annotations indirect mature

microRNAs (90):
- hsa-let-7a-2-3p
- hsa-let-7g-3p
- hsa-miR-125b-2-3p
- hsa-miR-1290
- hsa-miR-144-5p
- hsa-miR-1827
- hsa-miR-1910-3p
- hsa-miR-2467-3p
- hsa-miR-3160-3p
- hsa-miR-3177-5p
- hsa-miR-3183
- hsa-miR-3191-5p
- hsa-miR-335-5p
- hsa-miR-3612
- hsa-miR-3667-3p
- hsa-miR-369-3p
- hsa-miR-374a-5p
- hsa-miR-374b-3p
- hsa-miR-374b-5p
- hsa-miR-377-5p
- hsa-miR-3908
- hsa-miR-3942-5p
- hsa-miR-4257
- hsa-miR-4421
- hsa-miR-4446-5p
- hsa-miR-4450
- hsa-miR-4457
- hsa-miR-4469
- hsa-miR-4487
- hsa-miR-4695-5p
- hsa-miR-4703-5p
- hsa-miR-4710
- hsa-miR-4723-3p
- hsa-miR-4755-5p
- hsa-miR-4766-3p
- hsa-miR-4797-5p
- hsa-miR-5006-3p
- hsa-miR-513b-5p
- hsa-miR-548a-5p
- hsa-miR-548ab
- hsa-miR-548ad-5p
- hsa-miR-548ae-5p
- hsa-miR-548ak
- hsa-miR-548am-5p
- hsa-miR-548ap-5p
- hsa-miR-548aq-5p
- hsa-miR-548ar-5p
- hsa-miR-548as-5p
- hsa-miR-548au-5p
- hsa-miR-548av-5p
- hsa-miR-548ay-5p
- hsa-miR-548b-5p
- hsa-miR-548bb-5p
- hsa-miR-548c-5p
- hsa-miR-548d-5p
- hsa-miR-548h-5p
- hsa-miR-548i
- hsa-miR-548j-5p
- hsa-miR-548k
- hsa-miR-548l
- hsa-miR-548o-5p
- hsa-miR-548w
- hsa-miR-548y
- hsa-miR-558
- hsa-miR-559
- hsa-miR-5692b
- hsa-miR-5692c
- hsa-miR-5699-3p
- hsa-miR-574-5p
- hsa-miR-6086
- hsa-miR-619-5p
- hsa-miR-623
- hsa-miR-650
- hsa-miR-6506-5p
- hsa-miR-6511a-5p
- hsa-miR-665
- hsa-miR-6740-3p
- hsa-miR-6748-3p
- hsa-miR-6758-3p
- hsa-miR-6769b-3p
- hsa-miR-6780a-3p
- hsa-miR-6840-3p
- hsa-miR-6847-5p
- hsa-miR-6867-3p
- hsa-miR-6867-5p
- hsa-miR-6881-3p
- hsa-miR-7111-3p
- hsa-miR-7152-5p
- hsa-miR-7855-5p
- hsa-miR-8054
